Organism: Xenopus tropicalis
Source: Gene Ontology annotations
Aspect: biological process
Evidence codes: IBA biological aspect of ancestor

Genes annotated directly (1):
- sorl1 (sortilin-related receptor, L(DLR class) A repeats containing): involved in, IBA

GO term: protein retention in Golgi apparatus
The retention of proteins within the Golgi apparatus. Golgi-localized carbohydrate-modifying enzymes have a short N-terminal domain that faces the cytosol, a single transmembrane alpha helix, and a large C-terminal domain that faces the Golgi lumen and that contains the catalytic site. How the membrane-spanning alpha helix in a Golgi enzyme causes its localization and prevents its movement to the plasma membrane is not known.
Identifier: GO:0045053
Synonyms: protein-Golgi retention; retention of protein in Golgi
Parent terms: is a maintenance of protein location in cell; part of protein localization to Golgi apparatus
